Organism: Homo sapiens
Source: ChEA3 tissue library, breast
Content: genes co-expressed with the factor in samples of this tissue

Co-expressed genes (300):
HIGD2B, ZNF44, RP11-113C12.4, THAP2, CAMKMT, TRAV8-3, ZMYM6, RP11-271K11.1, LAMTOR3P2, FAM163A, RP11-762H8.2, ZNF548, RBMXL1, AMER2, ZNF101, FLVCR1, RP11-798G7.4, RP11-1324A7.2, MTND2P3, RP11-552E4.3, RP11-79J24.1, RP11-444B24.2, RNASE11, RP11-262M14.2, OR2A14,
RP11-667K14.8, AGGF1P8, RP11-655B23.1, RP11-281O15.5, RP11-162O14.1, RP11-162O14.2, RP11-756D7.1, OR4C9P, RP11-368M16.8, NXT1P1, ATP1B3P1, PSMD11, GPR75, PMS2P11, HSP90AA5P, FAUP2, AGGF1P7, ARL4AP1, RP1-15D7.1, ODAD1, SUCLG2P2, RPS27AP14, OXT, AGGF1P4, USP16,
PLA2G2C, STK31, LSM3P4, TMEFF2, CTD-3214H19.12, RPL5P19, RP11-485B17.9, RP11-382D8.3, TRAV22, DIPK1C, WFDC5, LRIT3, RP11-586K12.5, RBMXP1, C12orf56, CDX1, PPP6R2P1, AC009414.1, AC006499.4, IGKV1OR2-3, ARF4P3, RP4-659I19.1, ZNF663P, RP11-726G23.11, NANOS2,
CTD-2183H9.7, RP11-745K9.2, BPIFC, IGHV3-57, KRT84, RP11-272J7.6, ZYG11AP1, OR2T1, RP11-944L7.6, OR51A9P, RP4-775D17.1, AC006509.4, TUBBP8, SEC14L3, SNAI1P1, RP3-358H7.1, CSH1, MAGEA7P, HMHB1, CTD-3051L14.13, FAM166AP9, AC092570.3, RP11-195F19.5, HMGA1P7, APOL5,
GAPDHP49, RP11-282M16.1, RP11-145A3.4, MTCO2P31, CSH2, XRRA1, OR2A25, SERPINA13P, ECEL1P1, CTB-60E11.12, OR51A6P, AC006499.5, RP11-615J4.4, CH17-53B9.4, AC018880.1, CRYGC, DPP3P1, RP11-129H15.4, HAUS1P3, RP11-549A6.1, OR51C4P, ACTBP12, CTD-2224J9.7, RP11-231P20.6, RANP7,
PGBDF, PLEKHA3P1, MAGEB3, RP11-537I16.2, RP11-1315F8.2, AQP7P3, AC105443.2, CELP, GOLGA8T, RP11-529I21.2, MTCO1P11, CCND2P1, ZNF169, RRN3P1, RPL35P9, PSMA6P1, RP11-72M10.5, AVP, NXT1, AGGF1P5, RP11-382D8.5, USP11, OR4A49P, S1PR4, EBLN2,
CCDC42, AC009948.7, RABAC1, IFIT1P1, RP11-192I24.1, SKOR1, SMARCE1P2, MEF2AP1, CTD-2014N11.1, OR4F21, AC009303.3, KRT18P29, RP3-431A14.4, WDR95P, CT47A1, HAVCR1, FAM231C, TOX4P1, KRT18P15, RP11-74M13.5, DEFB108B, IGHV3-35, RP11-995C19.2, RP3-468B3.4, TMA16,
RP11-326I11.1, RP11-14J7.7, NR4A2, PSAPL1, CTD-2299I21.1, CYP2C61P, NAA16, ZNF534, SYCP2L, IFNG, OR4K4P, RBM48, RP11-598D12.4, CPA1, RP11-381O7.3, RP11-63P12.2, CDK5RAP1, DRD5P1, RP11-374I15.1, CALN1, RP11-390M11.1, BTF3L4P1, RP11-460B17.1, PECR, ST13P6,
RP11-364B14.3, RIMS1, FAM166AP2, RPL7P56, CTD-3222D19.2, RPL23AP87, VN1R7P, DRD5, TGFBR3L, TERF1P3, FAUP1, DYNLL1P4, AKNAD1, NSDHL, TVP23BP1, OR52J2P, SETD1A, AANAT, BTF3L4P4, ZNF529, RPL14P5, ANKRD62, FCHO1, AQP7P4, ZNF382,
OTUD7A, RP11-323K10.1, CLDN24, AC019178.2, RP11-157E21.2, TBC1D29P, FERRY3, BRS3, PRDX3P2, SERPINA9, TEX13A, KLHL8, OR10G7, RP11-182N22.7, PRR23D1, KRT8P17, PRR23D2, IPMKP1, IGLV3-29, RP11-244F12.1, C10orf71, PRELID1P1, CNGA4, HAUS6P1, BTBD6P1,
RP11-244E17.1, ARSF, SACK1C, AC131097.4, NARF, ZNF17, POM121L1P, RP11-864N7.1, PRKD2, JMY, PM20D1, CARMIL3, TBC1D3P2, HSPA8P20, FBXW4P1, CTC-463N11.1, RP11-421N10.1, MMP21, FDXACB1, OR5P4P, AC007016.3, RPL7P50, POM121L8P, GNPATP, RPL11P5,
FOXI2, PPIAP10, SETP21, GPR32P1, CRP, RP11-1006G14.5, RP13-565O16.2, CEP41, TAS1R1, SUPT20HL2, SH3RF3, PRMT1P1, AC013467.1, SMIM43, OR5K1, RP11-435I10.3, ELK2AP, PEX12, AC096582.9, ZNF233, NPM1P43, FNTB, UNC119, FAM90A13, LDLRAD2

Transcription factor: ZNF404 (zinc finger protein 404)
